Organism: Caenorhabditis elegans
Source: WormEnrichr library Phenotypes WormBase 2018
Set type: genes associated with a phenotype

Genes (60):
- paa-1 (putative serine/threonine-protein phosphatase PP2A regulatory subunit)
- tba-1 (Tubulin alpha chain)
- T07A9.14 (Small ribosomal subunit protein eS24)
- uba-1 (E1 ubiquitin-activating enzyme)
- ubq-1 (Ubiquitin-related)
- gld-1 (Female germline-specific tumor suppressor gld-1)
- vha-12 (V-type proton ATPase subunit B 1)
- hsp-1 (Heat shock protein hsp-1)
- dyn-1 (Dynamin)
- unc-32 (V-type proton ATPase 116 kDa subunit a 1)
- rpt-3 (putative 26S proteasome regulatory subunit 6B)
- smgl-1 (Neuroblastoma-amplified sequence)
- erfa-1 (Eukaryotic peptide chain release factor subunit 1)
- Y32G9B.1 (DUF148 domain-containing protein;Ntox28 domain-containing protein;STI1 domain-containing protein)
- pas-6 (Proteasome subunit alpha type-1)
- gld-2 (Poly(A) RNA polymerase gld-2;polynucleotide adenylyltransferase)
- fasn-1 (Fatty acid synthase)
- gck-1 (Germinal center kinase 1;non-specific serine/threonine protein kinase)
- rps-24 (Small ribosomal subunit protein eS24)
- cyb-3 (G2/mitotic-specific cyclin-B3)
- pas-5 (Proteasome subunit alpha type-5)
- efr-3 (Protein EFR3 homolog)
- dhc-1 (Dynein heavy chain, cytoplasmic)
- teg-4 (Splicing factor 3B subunit 3)
- tln-1 (FERM domain-containing protein;I/LWEQ domain-containing protein;Talin central domain-containing protein)
- rpc-25 (DNA-directed RNA polymerase III subunit RPC8)
- pas-3 (Proteasome subunit alpha type-4)
- ppk-1 (PIPK domain-containing protein)
- lin-41 (Protein lin-41)
- rbx-1 (RING-box protein 1)
- szy-4 (Suppressor of ZYg-1)
- let-70 (Ubiquitin-conjugating enzyme E2 2)
- Y51A2A.4 (uncharacterized protein)
- rpt-4 (putative 26S proteasome regulatory subunit 10B)
- K07F5.14 (NUC153 domain-containing protein)
- ccm-3 (Programmed cell death protein 10 homolog)
- rike-1 (RING-type domain-containing protein)
- inx-14 (Innexin-14)
- copb-2 (putative coatomer subunit beta')
- mog-7 (GCF C-terminal domain-containing protein)
- pas-4 (Proteasome subunit alpha type-7)
- tbg-1 (Tubulin gamma chain)
- npp-7 (RanBP2-type domain-containing protein)
- tads-1 (Replication termination factor 2)
- Y57E12AL.6 (uncharacterized protein)
- sec-24.1 (Protein transport protein Sec24C)
- puf-3 (PUM-HD domain-containing protein)
- cdk-1 (Cyclin-dependent kinase 1)
- ned-8 (Ubiquitin-like protein NEDD8)
- rab-11.1 (Ras-related protein rab-11.1)
- ran-1 (GTP-binding nuclear protein ran-1)
- nud-1 (Nuclear migration protein nudC)
- rpt-1 (26S proteasome regulatory subunit 7)
- rpn-6.1 (putative 26S proteasome regulatory subunit rpn-6.1)
- cap-1 (F-actin-capping protein subunit alpha)
- sec-23 (Protein transport protein SEC23)
- kin-19 (Casein kinase I isoform alpha)
- noca-1 (Non-centrosomal microtubule array protein 1)
- ints-4 (Integrator complex subunit 4/Protein SIEL C-terminal Ig-like domain-containing protein)
- pcf-11 (CID domain-containing protein;Polyadenylation and cleavage factor homolog 11)

Gene set: germ cell compartment small WBPhenotype:0001974
